Set: Adrenoleukodystrophy
Species: Homo sapiens
Database: Enrichr library DisGeNET
Set type: genes associated with a disease
Resource: https://www.disgenet.org

Genes (148):
ABCA4 ABCB6 ABCD1 ABCD2 ABCD3 ABCD4 ABCG2 ACAA1 ACAA2 ACSBG1 ACSBG2 ACTB ADH1C ADH5 AKR1A1 AKR1B1P2 AMN ANXA2 ATF4 ATN1 BAX BCAP31 BCL2 BRD2 CASP3
CAT CBS CCL2 CCR2 CD14 CD1A CD1B CD1C CD1D CD34 CD44 CES1 CFTR CHIT1 CHMP2B CHST3 CLOCK COX8A CSF2 CTNNB1 CYP21A2 CYP2B6 CYP2E1 DGAT2 DMPK
DMRT1 EHHADH ELANE ELOVL1 ENDOU EXOSC6 FAS FOXO3 FUT1 G6PD GADD45B GJB1 GLUL GSTA1 GSTK1 GSTM1 GSTP1 GSTT1 HADH HADHB HAMP HFE HMGB1 HMOX1 HSD11B1
HSD17B4 HSPA5 IFNG IGF1 IL10 IL17A IL1A IL1B IL6 IRF3 LAMC2 LBP LOC102724560 MAG MAP4K4 MAPK3 MBP MBTPS1 MIR122 MIR212 MIR34A MOG MYD88 NCAN NFKB1
NTF3 PBC2 PCNA PCSK7 PEX13 PEX26 PEX7 PMP22 PNPLA3 POTEF PPARA PPID PPIF PRSS1 RNU1-1 S100A10 SCAP SERPINE1 SIRT1 SLC11A2 SLC27A2 SLC40A1 SLC6A8 SLCO6A1 SNCA
SOCS3 SOD2 SPINK1 SPP1 SRSF4 ST14 ST8SIA4 STAT3 TCF4 TCF7L2 TFRC TGFB1 TJP1 TLR4 TM6SF2 TNF TPO TRPV1 TUBA8 UCHL1 VLDLR WDHD1 XBP1
